RNA binding
Saccharomyces cerevisiae S288C, Gene Ontology annotations

Binding to an RNA molecule or a portion thereof.

Identifier: GO:0003723
Parent terms: is a nucleic acid binding
Child terms with annotated genes: tRNA binding (45); RNA cap binding (5); regulatory region RNA binding (2); G-quadruplex RNA binding (3); double-stranded RNA binding (9); single-stranded RNA binding (26); mRNA binding (539); 7S RNA binding (7); snRNA binding (27); rRNA binding (140); snoRNA binding (29); RNA modification guide activity (66); ribonuclease P RNA binding (3); pre-mRNA binding (18); telomeric repeat-containing RNA binding (1); telomerase RNA binding (8); alpha-aminoacyl-tRNA binding (3)
Aspect: molecular function
Further genes annotated only to more specific terms: 620
Evidence codes: EXP inferred from experiment; IBA biological aspect of ancestor; IC inferred by curator; IDA direct assay; IEA electronic annotation; IGI genetic interaction; IMP mutant phenotype; IPI physical interaction; ISA sequence alignment; ISS sequence or structural similarity; NAS non-traceable author statement

Genes annotated directly (122):
- AIR2 (TRAMP complex RNA-binding subunit): enables, IDA PMID:22402490; IBA
- ANB1 (translation elongation factor eIF-5A): enables, IEA; ISA PMID:19120453
- BFR1 (Bfr1p): enables, IDA PMID:11410665
- BI3 (cytochrome b mRNA maturase bI3): enables, IDA PMID:11773622
- BI4 (intron-encoded RNA maturase bI4): enables, IDA PMID:11142386
- CBP2 (Cbp2p): enables, IDA PMID:10521416; IMP PMID:10521416; IEA
- CFT1 (cleavage/polyadenylation factor CFT1): enables, IDA PMID:9099738
- CFT2 (cleavage polyadenylation factor subunit CFT2): enables, IDA PMID:9099738; IEA; IBA
- CLP1 (cleavage polyadenylation factor subunit CLP1): contributes to, IDA PMID:11344258 | enables, IDA PMID:11344258
- CLU1 (translation initiation factor 3 subunit CLU1): enables, IDA PMID:7798228
- CWC15 (U2-type spliceosomal complex subunit CWC15): enables, ISS; IBA
- DPS1 (aspartate--tRNA ligase DPS1): enables, IDA PMID:12888345; IBA
- ESF1 (pre-rRNA-processing protein ESF1): enables, IDA PMID:15056729; IBA
- ESF2 (RNA-binding ATPase activator ESF2): enables, IDA PMID:16772403; IBA
- EST1 (Est1p): enables, IPI with TLC1 (has input TLC1) PMID:12414733
- FIP1 (cleavage polyadenylation factor subunit FIP1): contributes to, IMP PMID:11238938
- HAS1 (ATP-dependent RNA helicase HAS1): enables, IDA PMID:15718299
- HRB1 (mRNA-binding protein): enables, IDA PMID:14676199; IEA
- HRP1 (Hrp1p): enables, IDA PMID:9334319; IEA
- HSH49 (U2 snRNP complex subunit HSH49): enables, IDA PMID:9436903; IEA
- HYP2 (translation elongation factor eIF-5A): enables, IDA PMID:19120453; IEA
- LEO1 (Paf1-complex subunit LEO1): enables, IDA PMID:20732871
- LHP1 (tRNA maturation protein LHP1): enables, IDA PMID:7799435; IEA
- LSM12 (Lsm12p): enables, IEA; ISS PMID:15225602
- LSM2 (Sm-like protein LSM2): contributes to, IDA PMID:15075370 | enables, IEA
- LSM3 (U4/U6-U5 snRNP complex subunit LSM3): contributes to, IDA PMID:10369684; IBA | enables, IEA
- LSM5 (RNA-binding protein LSM5): contributes to, IDA PMID:10369684; IDA PMID:15075370; IBA | enables, IEA
- LSM6 (U4/U6-U5 snRNP complex subunit LSM6): contributes to, IDA PMID:10369684; IDA PMID:15075370 | enables, IEA
- LSM7 (Sm-like protein LSM7): contributes to, IDA PMID:10369684; IBA | enables, IEA
- LSM8 (U4/U6-U5 snRNP complex subunit LSM8): contributes to, IDA PMID:10369684; IDA PMID:15075370 | enables, IEA
- MEX67 (Mex67p): enables, IDA PMID:12524544; IBA
- MIP6 (Mip6p): enables, NAS PMID:9214641; IEA
- MRS1 (Mrs1p): enables, IDA PMID:11773622
- MSS116 (ATP-dependent RNA helicase): enables, IDA PMID:17081564
- MTF2 (Mtf2p): enables, IMP PMID:8413192
- NAB3 (Nab3p): enables, IDA PMID:20805243; IDA PMID:31960028; IEA
- NAF1 (RNA-binding snoRNP assembly protein): enables, IPI with SNR36 (has input SNR36) PMID:12515383; IEA; IBA
- NOP10 (snoRNP complex protein NOP10): enables, IDA PMID:9843512
- NOP12 (rRNA-processing protein NOP12): enables, IEA; IBA; ISS PMID:11452019
- NOP13 (Nop13p): enables, IEA; IBA; ISS PMID:11452019
- NOP15 (rRNA-binding ribosome biosynthesis protein NOP15): enables, EXP PMID:27789691; IEA; IBA
- NOP9 (RNA-binding RNA processing protein NOP9): enables, IDA PMID:17956976; IEA; IBA
- NRD1 (Nrd1 complex RNA-binding subunit): enables, IDA PMID:9618475; IEA; IBA
- NSR1 (Nsr1p): enables, IDA PMID:19861225; IEA
- NUG1 (RNA-binding GTPase NUG1): enables, IDA PMID:16803892
- NUP145 (nucleocytoplasmic transporter NUP145): enables, IDA PMID:8044840; IBA
- NUP157 (Nup157p): enables, IDA PMID:24062435
- PAN3 (PAN-complex poly(A)-binding subunit PAN3): enables, IDA PMID:24872509; IMP PMID:24872509; IEA
- PAT1 (deadenylation-dependent mRNA-decapping factor PAT1): enables, IDA PMID:25035297
- PFS2 (cleavage polyadenylation factor subunit PFS2): contributes to, IC PMID:12819204
- POP1 (ribonuclease P/MRP protein subunit POP1): enables, IDA PMID:23700311; IDA (has input RPR1) PMID:26135751; IDA (has input NME1) PMID:26135751
- POP4 (RNase P/RNase MRP complex subunit): enables, IDA PMID:23700311; IEA
- POP5 (RNA-binding protein POP5): enables, IDA PMID:23700311
- POP6 (ribonuclease P/MRP protein subunit POP6): enables, IDA (has input RPR1) PMID:26135751; IDA (has input NME1) PMID:26135751
- POP7 (ribonuclease P/MRP protein subunit POP7): enables, IDA (has input RPR1) PMID:26135751; IDA (has input NME1) PMID:26135751
- PRP11 (spliceosome assembly protein PRP11): enables, IDA PMID:8065365
- PRP21 (Prp21p): enables, IDA PMID:8065365; IEA; IBA
- PRP28 (mRNA splicing protein PRP28): enables, IDA PMID:23462954
- PRP40 (snoRNA-splicing protein PRP40): enables, IDA PMID:8622699; IBA
- PRP42 (mRNA splicing protein PRP42): enables, IDA PMID:9418882
- PRP9 (SF3a splicing factor complex subunit PRP9): enables, IDA PMID:8065365; IEA
- PTA1 (RNA-processing protein PTA1): contributes to, IC PMID:10523662
- PTI1 (cleavage polyadenylation factor subunit PTI1): contributes to, IC PMID:12819204 | enables, IEA
- RBP95 (RNA-binding ribosome assembly factor RBP95): enables, IDA (part of maturation of LSU-rRNA; part of ribosomal large subunit biogenesis; occurs in nucleolus) PMID:36018804
- REF2 (RNA-processing protein REF2): enables, IDA PMID:7862160
- RIM4 (Rim4p): enables, IMP PMID:10806425; IEA
- RNA14 (cleavage polyadenylation factor subunit RNA14): contributes to, IDA PMID:15215336
- RNP1 (Rnp1p): enables, IEA; ISS PMID:8341595
- RPL14A (60S ribosomal protein eL14 RPL14A): enables, IDA PMID:6337137; IEA; IBA
- RPL14B (60S ribosomal protein eL14 RPL14B): enables, IDA PMID:6337137; IEA; IBA
- RPL15A (60S ribosomal protein eL15 RPL15A): enables, IDA PMID:6337137
- RPL15B (60S ribosomal protein eL15 RPL15B): enables, IDA PMID:6337137
- RPL16A (60S ribosomal protein uL13 RPL16A): enables, IDA PMID:6337137; IEA
- RPL16B (60S ribosomal protein uL13 RPL16B): enables, IDA PMID:6337137; IEA
- RPL24A (60S ribosomal protein eL24 RPL24A): enables, IDA PMID:6337137
- RPL24B (60S ribosomal protein eL24 RPL24B): enables, IDA PMID:6337137
- RPL25 (60S ribosomal protein uL23 RPL25): enables, IDA PMID:8028007
- RPL26A (60S ribosomal protein uL24 RPL26A): enables, IDA PMID:6337137; IEA
- RPL26B (60S ribosomal protein uL24 RPL26B): enables, IDA PMID:6337137; IEA
- RPL28 (60S ribosomal protein uL15 RPL28): enables, IDA PMID:6337137
- RPL30 (60S ribosomal protein eL30 RPL30): enables, IDA PMID:14970382; IEA; IBA
- RPL36A (60S ribosomal protein eL36 RPL36A): enables, IDA PMID:6337137; IEA
- RPL36B (60S ribosomal protein eL36 RPL36B): enables, IDA PMID:6337137; IEA
- RPL6A (60S ribosomal protein eL6 RPL6A): enables, IDA PMID:6337137; IBA
- RPL6B (60S ribosomal protein eL6 RPL6B): enables, IDA PMID:6337137; IBA
- RPP1 (RNA-binding RNA processing protein RPP1): enables, IDA PMID:23700311; IBA
- RPS14B (40S ribosomal protein uS11 RPS14B): enables, IDA PMID:9858605
- RRP40 (exosome non-catalytic core subunit RRP40): enables, IDA PMID:17391830; IEA; IBA
- RTF1 (RNA polymerase-associated protein): enables, IDA PMID:20732871
- SCP160 (Scp160p): enables, IDA PMID:11278502; IEA
- SET1 (histone methyltransferase SET1): enables, IDA PMID:16787775; IMP PMID:16787775; IDA PMID:28483910; IDA PMID:29071121
- SET2 (histone methyltransferase SET2): enables, IDA PMID:28483910
- SLF1 (Slf1p): enables, IDA PMID:10564276; IBA; IEA
- SMX2 (mRNA splicing protein SMX2): contributes to, IBA | enables, IEA
- SNR10 (ncRNA): enables, IDA PMID:3327689; IPI with RDN37-1 (has input RDN37-1) PMID:3327689; IPI with RDN37-2 (has input RDN37-2) PMID:3327689
- SNR17A (ncRNA): enables, IDA PMID:3327689; IPI with RDN37-1 (has input RDN37-1) PMID:3327689; IPI with RDN37-2 (has input RDN37-2) PMID:3327689
- SNR17B (ncRNA): enables, IDA PMID:3327689; IPI with RDN37-1 (has input RDN37-1) PMID:3327689; IPI with RDN37-2 (has input RDN37-2) PMID:3327689; IGI with ETS1-2 PMID:7556076; 1 more
- SNR3 (ncRNA): enables, IDA PMID:3327689; IPI with RDN37-1 (has input RDN37-1) PMID:3327689; IPI with RDN37-2 (has input RDN37-2) PMID:3327689
- SNR4 (ncRNA): enables, IDA PMID:3327689
- SNR5 (ncRNA): enables, IDA PMID:3327689; IPI with RDN18-1 (has input RDN18-1) PMID:3327689; IPI with RDN18-2 (has input RDN18-2) PMID:3327689
- SNR7-S (ncRNA): enables, IDA PMID:2440583
- SNR8 (ncRNA): enables, IDA PMID:3327689; IPI with RDN18-1 (has input RDN18-1) PMID:3327689; IPI with RDN18-2 (has input RDN18-2) PMID:3327689
- SNR9 (ncRNA): enables, IDA PMID:3327689; IPI with RDN18-1 (has input RDN18-1) PMID:3327689; IPI with RDN18-2 (has input RDN18-2) PMID:3327689; IPI with RDN37-1 (has input RDN37-1) PMID:3327689; 1 more
- SNU13 (RNA binding protein SNU13): enables, IMP PMID:14730029; IEA; IBA
- SNU71 (Snu71p): enables, IDA PMID:9630245
- SRO9 (Sro9p): enables, IDA PMID:10564276; IBA; IEA
- STM1 (Stm1p): enables, IDA PMID:40315826; IBA
- SUB2 (ATP-dependent RNA helicase SUB2): enables, IDA PMID:28059701
- SYC1 (cleavage polyadenylation factor subunit SYC1): enables, IC (occurs in mRNA cleavage and polyadenylation specificity factor complex) PMID:12819204
- TAN1 (putative tRNA acetyltransferase): enables, IDA PMID:15037780; IEA
- TDH3 (glyceraldehyde-3-phosphate dehydrogenase (phosphorylating) TDH3): enables, IDA PMID:25288528
- THO1 (Tho1p): enables, IDA PMID:16738307
- THP1 (Thp1p): enables, IDA PMID:12702719; IEA; IBA
- TIF3 (Tif3p): enables, IDA PMID:7543843; IEA
- TIF4631 (translation initiation factor eIF4G): enables, IDA PMID:12810920; EXP PMID:36213119; IEA
- TMA20 (translation machinery-associated protein 20): enables, IEA; ISS PMID:10093218
- TMA22 (Tma22p): enables, ISS PMID:10093218
- TMA64 (Tma64p): enables, IDA (has input NOP1) PMID:14759368
- VTS1 (Vts1p): enables, IDA PMID:12858164; IDA PMID:16429156
- YRA1 (RNA-binding protein YRA1): enables, IDA PMID:11390651; IEA
- YRA2 (Yra2p): enables, IDA PMID:11390651; IEA
- YTH1 (cleavage polyadenylation factor RNA-binding subunit YTH1): enables, IDA PMID:9224719; IEA

Genes annotated directly: enables, IEA (204):
YOR343W-A, YJR028W, PIN4, YPR137C-B, SCD6, YER137C-A, JSN1, YLR227W-A, RPS15, MER1, IST3, NAM9, NGR1, HCS1, RSM19, MOT2, RPS4A, YBL005W-B, YCL020W, YPL257W-B, YLR256W-A, PUS5, YDR098C-B, YPR158W-B, MSL1,
YJR026W, CCA1, YGR161C-D, NAM8, RSM7, RPS20, YDR210W-B, STO1, SGN1, SMD2, YMR046C, SME1, TAD1, CWC2, NIP1, RPS18A, RPS3, DCP2, YMR050C, YBR012W-A, YBL100W-A, RPS4B, YHR214C-C, YGR027W-A, SBP1,
TIF35, SNP1, SUI2, PUS7, BRE5, YGR038C-A, YME2, YBL100W-B, NAB6, YDR210W-A, YGR038C-B, YDR365W-A, YDR170W-A, YDR261W-A, RPG1, YDR034C-C, DEG1, PUF6, DSS1, YPL257W-A, NOP2, PUF2, PUS2, YLR035C-A, YER160C,
LSM4, YBR012W-B, MSL5, YNL054W-B, KRR1, PUB1, SRP68, YOR192C-B, NOP8, RPS9B, YML039W, FRS1, RPS2, PRT1, YDR210C-D, YDR034C-D, LSM1, PHO92, TRM1, PUS4, ECM2, YMR051C, YHR214C-B, RPS9A, PUF3,
MTR4, YDR316W-A, RPS18B, CSL4, SWS2, CBC2, MAK31, YDR210C-C, RIE1, YGR027W-B, SHE2, TIF4632, PES4, YGR161C-C, GBP2, YFL002W-A, YLR410W-A, PUS1, TRM3, PUS9, NPL3, YML045W-A, YLL032C, YDR316W-B, YJR029W,
MRD1, YDR261C-D, MRPS5, MRPL1, PUS6, NHP2, PBP1, RNA15, RPS5, YAR010C, HEK2, WHI4, SKI2, YGR161W-A, YJR027W, YML045W, DIS3, NCL1, YER138C, YDR261W-B, MRM1, YDR261C-C, YMR045C, YFL002W-B, SMB1,
RML2, YLR227W-B, YML040W, YPR158W-A, YPR137C-A, YGR161W-B, EDC3, RNY1, YER159C-A, RRT5, YOR343W-B, PAB1, YLR157C-A, NOP4, PRO1, YDR098C-A, MUD1, MRN1, YHR033W, YCL019W, NRP1, CBF5, YPR158C-C, RNH201, YLR157C-B,
YNL284C-B, PAP1, YOL103W-A, PBP2, YOL103W-B, YOR192C-A, YOR142W-A, WHI3, PUF4, SSD1, DBP10, TIF11, IMP3, YNL284C-A, YNL054W-A, CDC33, MSY1, RIB2, YPR158C-D, YBL005W-A, YLR410W-B, NMD2, PNO1, MPT5, NOP6,
PRP8, NIP7, YOR142W-B, YDR365W-B

Genes annotated directly: enables, IEA; IBA (21):
- CUS2 (U2 snRNP complex subunit CUS2)
- CWC22 (U2-type spliceosomal complex subunit CWC22)
- YJR084W (uncharacterized protein)
- NAN1 (Nan1p)
- RPL19B (60S ribosomal protein eL19 RPL19B)
- RPL1A (60S ribosomal protein uL1 RPL1A)
- PRP24 (U6 snRNP complex subunit PRP24)
- RPL1B (60S ribosomal protein uL1 RPL1B)
- RPL7A (60S ribosomal protein uL30 RPL7A)
- RPL19A (60S ribosomal protein eL19 RPL19A)
- RRP4 (exosome non-catalytic core subunit RRP4)
- UTP30 (Utp30p)
- RPL8A (60S ribosomal protein eL8 RPL8A)
- NOP1 (rRNA methyltransferase NOP1)
- SMD3 (mRNA splicing protein SMD3)
- SGD1 (Sgd1p)
- NAM7 (ATP-dependent RNA helicase NAM7)
- SMD1 (mRNA splicing protein SMD1)
- SMX3 (mRNA splicing protein SMX3)
- RPL7B (60S ribosomal protein uL30 RPL7B)
- RPL8B (60S ribosomal protein eL8 RPL8B)

Genes annotated directly: enables, IBA (55):
AIR1 BMS1 BRR2 BRX1 CIC1 DNA2 EBP2 ECM16 ECM32 GLE2 HTS1 LRP1 MRPL7 MRPS9 MSN5 MTR3 NOG1 NUP100 NUP116 NUP49 PRP16 PRP2 PRP22 PRP43 PSP2
RAT1 RLP7 RPL11A RPL11B RPL13A RPL13B RPL22A RPL22B RPL3 RPL4A RPL4B RPS10A RPS10B RPS16A RPS16B RRP12 RRP14 RRP46 SEC63 SEN1 SKI6 SUI1 TIF34 TSR1 URN1
WHI2 XRN1 YLR419W YMR265C YSH1

Complexes and other annotated entities (11):
- MEX67-MTR2 mRNA nuclear export factor complex: enables, IPI PMID:25618852
- Cleavage and polyadenylation specificity factor complex: enables, NAS PMID:12819204
- TRAMP complex variant 4-1: enables, NAS PMID:32561742
- LSM2-7 complex: enables, IDA PMID:15075370
- Cytoplasmic exosome complex, DIS3 variant: enables, IPI PMID:23376952
- Mitochondrial degradosome complex: enables, IPI PMID:17658549
- LSM2-8 complex: enables, IDA PMID:10369684
- RAT1-RAI1 RNA polymerase II termination complex: enables, IDA PMID:25722373
- SKI complex: enables, IDA PMID:23953113
- TRAMP complex variant 4-2: enables, NAS PMID:32561742
- TRAMP complex variant 5-1: enables, NAS PMID:32561742
